# frenulum

Organism: Mus musculus
Source: Alliance of Genome Resources curated wild-type expression
Aspect: anatomical structure

Genes expressed here (12):
- Ca13 (carbonic anhydrase 13): (TS23, RNA in situ) PMID:21267068
- Ddit4l (DNA-damage-inducible transcript 4-like): (TS23, RNA in situ) PMID:21267068
- Erbb2 (erb-b2 receptor tyrosine kinase 2): (TS23, RNA in situ) PMID:21267068
- Gatm (glycine amidinotransferase (L-arginine:glycine amidinotransferase)): (TS23, RNA in situ) PMID:21267068
- Large2 (LARGE xylosyl- and glucuronyltransferase 2): (TS23, RNA in situ) PMID:21267068
- Pitx1 (paired-like homeodomain transcription factor 1): (TS23, RNA in situ) PMID:21267068
- Pros1 (protein S (alpha)): (TS23, RNA in situ) PMID:21267068
- Sorcs1 (sortilin-related VPS10 domain containing receptor 1): (TS23, RNA in situ) PMID:21267068
- Sprr1a (small proline-rich protein 1A): (TS23, RNA in situ) PMID:21267068
- Tbx22 (T-box 22): (TS22, RNA in situ) PMID:12374769
- Trank1 (tetratricopeptide repeat and ankyrin repeat containing 1): (TS23, RNA in situ) PMID:21267068
- Zfp54 (zinc finger protein 54): (TS23, RNA in situ) PMID:21267068

Identifier: EMAPA:18656
Parent terms: part of tongue
